Organism: Homo sapiens
Source: Enrichr library Rummagene transcription factors
Set type: gene sets mined from supplementary tables of open-access papers
Resource: https://rummagene.com/

Genes (23):
- SNX32 (sorting nexin 32)
- ITSN1 (intersectin 1)
- TMEM100 (transmembrane protein 100)
- GHITM (growth hormone inducible transmembrane protein)
- SEC31B (SEC31 homolog B, COPII component)
- CLCC1 (chloride channel CLIC like 1)
- IFNB1 (interferon beta 1)
- NPFFR2 (neuropeptide FF receptor 2)
- NCOA7 (nuclear receptor coactivator 7)
- MMP7 (matrix metallopeptidase 7)
- DNAJB4 (DnaJ heat shock protein family (Hsp40) member B4)
- WNK1 (WNK lysine deficient protein kinase 1)
- MAN2B2 (mannosidase alpha class 2B member 2)
- GPR137B (G protein-coupled receptor 137B)
- COL22A1 (collagen type XXII alpha 1 chain)
- S100B (S100 calcium binding protein B)
- TAB2 (TGF-beta activated kinase 1 (MAP3K7) binding protein 2)
- PFN2 (profilin 2)
- HOXB9 (homeobox B9)
- ENO1 (enolase 1)
- NDUFAF7 (NADH:ubiquinone oxidoreductase complex assembly factor 7)
- ZMYM4 (zinc finger MYM-type containing 4)
- MDH1B (malate dehydrogenase 1B)

Set: PMC10363146-41598 2023 38681 MOESM1 ESM.pdf-497-ZNF295 ZBTB21
Study: PMC10363146
